Chronic myeloproliferative disorders
Homo sapiens, Enrichr library Rare Diseases GeneRIF ARCHS4 Predictions

Set type: genes associated with a disease
Resource: https://www.ncbi.nlm.nih.gov/gene/about-generif

Genes (200):
ABCA7, ACSL1, ADAM8, ADAR, ADCY7, ADGRE2, ADGRE5, AKNA, ANXA11, AOAH, AP5B1, APOBR, AQP9, ARAP1, ARHGAP27, ARHGAP30, ARHGAP4, ARHGAP45, ARHGEF1, ARHGEF2, ARRB2, ATP2A3, BCL3, CD4, CDC42SE1,
CEBPB, CHST11, CMTR1, CORO1A, CRTC2, CSF2RB, CSK, CTDSP1, CTSS, CYBA, CYTH1, CYTH4, DCAF15, DENND4B, DNM2, DOCK2, DOCK8, DOK3, EFHD2, EHBP1L1, EHD1, ELF4, ELL, EMILIN2, EML3,
FBRS, FERMT3, FGR, FMNL1, FURIN, GAK, GBP2, GMIP, GNAI2, GPSM3, GRAMD1A, GRK2, GRK6, GRN, HCK, HCLS1, HELZ2, HLA-A, HLA-B, HLA-E, IGF2R, IL10RA, IL17RA, IL4R, IRF1,
IRF5, ISY1-RAB43, ITGAX, KDM2A, KDM6B, KHNYN, KLF13, LAPTM5, LCP1, LCP2, LGALS9, LILRB2, LILRB3, LITAF, LRCH4, LRP10, LSP1, LYN, MAN2B1, MAP3K3, MAPKAPK2, MCL1, MGAT1, MOB3C, MSN,
MX2, MYO1F, MYO1G, MYO9B, N4BP1, NADK, NBEAL2, NCF1, NCF1B, NCF2, NCF4, NCKAP1L, NFKB1, NFKB2, NINJ1, NLRC5, NOD2, NRROS, OGFR, OSCAR, PARP10, PARVG, PBX2, PICALM, PIK3AP1,
PIK3CD, PIK3R5, PILRA, PIM3, PLCB2, PLEKHO1, PLEKHO2, PPM1M, PPP1R18, PPP6R1, PRKCD, PRMT2IP, PTK2B, PTPN6, R3HDM4, RAB35, RAPGEF1, RASSF5, RELB, RELT, RHOG, RIN3, RNF19B, RPS6KA1, SBNO2,
SECTM1, SEPTIN9, SH3BP1, SHKBP1, SIGLEC9, SIPA1, SLC15A3, SLC6A6, SMAP2, SPI1, STAT5A, STAT5B, STAT6, STK40, STX11, STXBP2, SUN2, TAP1, TBC1D2B, TCIRG1, TEP1, TGFB1, THEMIS2, TICAM1, TLN1,
TLR2, TLR8, TMEM127, TNFAIP2, TNFRSF14, TNFRSF1B, TNIP1, TRAF1, TRAPPC10, TRAPPC14, TRIM25, TYK2, TYMP, UNC13D, UNC93B1, UPF1, VASP, VSIR, WAS, WDR81, WIPF1, XPO6, ZC3H12A, ZDHHC18, ZNF710
